# sarcoma (part 2 of 2)

Organism: Rattus norvegicus
Source: Rat Genome Database disease ontology annotations
Further genes annotated only to more specific terms: 1638
Evidence codes: IEP expression pattern; IMP mutant phenotype; ISO sequence orthology

A cell type cancer that has material basis in abnormally proliferating cells derives from embryonic mesoderm.

Genes annotated directly: ISO from ClinVar, continued:
Sema7a, Abca7, Abl1, Wbp2, Vwa5a, Cd59b, Mrpl37, Eif3k, Mien1, Hspa4l, Cntn5, Lax1, Sfxn5, Tsen34, Aagab, Ruvbl2, Xab2, Cox7a2, Dnah1, Rassf4, Dlg5, Lrp10, Ciz1, Fastkd1, Polr2e,
Rab30, Ubash3a, Usp11, Ccm2, Trpv3, Apbb1ip, Cacna2d1, Fgfr3, Tmem94, Drc11, Nsun2, Aplp1, Atp9a, Sbno1, Eif4e3, Lrfn5, Mical3, Cga, Etl4, Pdcd2l, Nrbp2, Sqle, Prmt3, Wsb2, Sh3d19,
Srsf5, Syt1, Emp2, Mix23, Smad6, Niban1, Lto1, Jazf1, Tcea2, Rhot1, Nup54, Spmip7, Anpep, Atp2b1, Mtx1, Adamts16, Rab18, Grap2, Farp2, Bfar, Fap, Prr36, Mroh2b, Begain, Cers5,
Tial1, Tiam2, Srpk1, Osbpl8, Lrrc31, Nemf, Itpr1, Kcnj16, Maz, Abcb4, Hoxd8, Mbd5, Macc1, Sox9, Necab1, Ak3, Plppr3, Wdr59, Zfp566, Ndor1, Mdga1, C5ar1, Coq10b, Ago3, Shox2,
Pomt2, Kirrel2, Pi15, Saxo4, Lbp, Rnf138, E2f4, Arid1a, Sap30bp, Slc52a2, Fndc5, Rcor2, Atf2, Lrrc20, Ssb, Nudcd1, Slc25a17, Dennd1a, Gins2, Parp8, Lipg, Cited2, Sympk, Arhgap23, Flt3,
Snn, Setd3, Camkk2, Iho1, Camsap3, Poglut3, Uroc1, Slc16a13, Vwa5b1, Cnksr3, Sh2d4a, Helq, Cops4, Myo18b, Zfp407, Knstrn, Gsta4, Map4k5, Lrp6, Polr2b, Sugp2, Cdc16, Tubd1, Cop1, Plekhg4,
Nfkbid, Lin9, Nop14, Gabbr2, Coa6, Mre11, Grm8, Nckap5, Rad18, Cdh4, Glg1, Camk4, Pmfbp1, Fam135a, Vsig4, Nrcam, Sh3tc1, Kcnq2, Adamtsl3, Psap, Tnpo3, Braf, Dscam, Efemp1, Cd180,
Itgb6, Ctdsp1, Stt3b, Ccdc149, Cdc42bpa, C13h2orf76, Fam177a1, Calm2, Csf2ra, Ezr, Gstz1, Sart3, Cdc40, Usp16, Ntaq1, Robo2, Rgs20, Dbf4, Kif5a, Slc12a9, Psme4, Eml4, Cmtm6, Layn, Emb,
Grm4, Elac2, Acss3, Zfand3, Zfyve28, Mrs2, Tubgcp2, Slc44a3, Nucleolin, Dsp, Per3, Man2a1, Rab27a, Pinx1, Trim46, Serinc1, Hira, Tjp1, Impg1, Tmem126b, Srpx2, Lif, Ints15, Kidins220, Bltp3b,
Ces1d, Sypl2, Pcsk5, Cept1, Tmem91, Akap10, Raver1, Bbs4, Rnf121, Tap2, Elovl6, Zfp518a, Aff4, Ncbp1, Hus1, Ppfibp2, Ca9, Lrp1b, Hspa4, Pgap6, Slc25a18, Tspan11, Edem3, Hacd4, Mrpl55,
Ablim3, Abhd18, Arhgef7, Pip5k1a, Akap8, Dtymk, Arid5b, Chst10, Tanc1, Slc9d1, Cimap1d, Hephl1, Nkd1, Alad, Ctnnb1, Dynlt4, Brwd3, Rexo5, Tchp, Tom1l2, M1ap, Cdc42, Cox20, Fam227a, Ica1l,
G3bp1, Slc17a6, Wwc1, Plekhn1, Kpna5, Scaf4, Efnb3, Insc, Arhgap27, Ptpn2, Setd5, Tead2, Frk, Mitf, Meltf, Phf24, Zc4h2, Slc35d4, Sycp2l, Eif2ak2, Cacng1, Atp2a2, Yars1, Tomm34, Nup107,
Mlst8, Xrn1, Arrdc5, Irf2bp2, Uvssa, Sidt2, Chrdl2, Lmo4, Ip6k1, Tmem106c, Ubr1, Casp6, Emilin2, Dclre1c, Canx, Sertad2, Fbp1, Lmf2, Kdm5a, Lpxn, Cnot6l, Lrsam1, Ccdc81, Bok, Vdac3,
Nkain4, Prrc1, Prkce, Mcm3, Obscn, Bltp3a, Cep85l, Stxbp3, Taf7l, Epha1, Thrap3, Zbtb17, Sdhb, Ctdp1, Set, Scn5a, Nkap, Tacr2, Rock1, Rgs22, Recql, Eef1b2, Pkm, Hecw2, Ankrd11,
Sema6a, Smtn, Pygb, Kcnmb4, Tgfbr3, Tpsg1, Rgs2, Paep, Il33, Nol3, Aven, Dppa3, Nup188, Erbb2, Il36g, Snrnp25, Mst1, Map3k13, Rcor1, Pals2, Yy1, B4galnt2, Hk3, Pik3r5, Dnaaf19,
Apol9a, Cat, Depdc1b, Tiparp, Tmprss9, Rcbtb2, Pou2f1, Sh3gl2, Mrps14, Zfp518b, Sap130, Erc1, Prelid2, Efcab6, Nubp1, Pierce1, Zcchc2, Prmt2, Abl2, Smchd1, Aatf, Armh3, Mlf2, Slc9a8, Ncaph2,
Mettl1, Zfp41, Usp40, Ubl3, Strn4, Slc4a2, Cd276, Cux2, Ect2l, Tbc1d15, Dctn2, Trim47, Hbs1l, Foxj3, Anp32b, Tmem43, Actl6a, Fam149b1, Rabgap1, Ryr1, Jhy, Tars2, Capzb, Limch1, Rpl18a,
Lrrk2, Slc11a2, Lyn, Ralgapa1, Mthfd1l, Arfgap3, Tfcp2l1, Tnpo1, Plekha6, Msh2, Dcakd, Mmp1, Dpf2, Slc44a1, Oplah, Hdac9, Tp53i13, Gmpr2, Agap2, Ttc39c, RT1-Bb, Pax6, Cemip2, Gsto1, Rnf144a,
Zbtb24, Btbd7, Axdnd1, Dph1, Sertad4, Tll1, Dlx1, Aifm3, C15h8orf58, Lnpep, Slc12a6, Rreb1, Slc16a2, C11h22orf39, Fnbp4, Mfap1a, Sdc4, Acvr2a, Pbxip1, Trmt2a, Unc5c, Dpep2, Dera, Fndc3b, Lrwd1,
Ypel2, Ints3, Pkn1, Mlc1, Kif4a, Efcab5, Safb, Prpsap2, Ubxn11, Rexo1, Zfr, Tcf7l1, Zmym4, Aldh4a1, RT1-Db1, Snx13, Sec22c, Ptch1, Zdhhc15, Dstyk, Tcp11, Rit2, Ppp2r5c, Cwc15, Dlg4,
Herc1, Stk16, Nploc4, Mast3, Spcs2, Kat7, Shmt2, Ssh3, Dpy19l1, Zan, Lrrn4, Letm2, Tenm4, Impdh1, Apobr, Myo10, Ptpra, Mlh3, Zfhx4, Hsf2, Clasrp, Mocos, Lztr1, Bbs1, Fry,
Trim72, Nectin2, Ino80d, Cul5, Npr1, Lmtk2, Mospd3, Ccdc14, Amph, Mri1, Nlrp3, Rxrg, Nek7, Plxna3, Smyd3, Utp18, Cacna1b, Hnrnpll, Clcn6, Letmd1, Galnt16, Nln, Anxa1, Rph3al, Stat6,
Abi2, Spring1, Gpr107, Syde2, Pdcd1, Pttg1ip, Cul9, Phactr2, Hspa8, Nub1, Ntrk3, Npc1l1, Rlf, Neurl4, Rps19, Tenm2, Pdcd5, Sh2d1b, Gamt, Cenpe, Pcgf2, Rbm25, Atp5me, Grk2, Klhl24,
Lrrk1, Myof, Rrh, Rnf112, Abca2, Rgs7, Usp47, Arhgef28, Ntng2, Lrrc1, Tspan17, Lcorl, Prpf40b, Gpc4, Ppfia1, Coro1b, Eif2s3, Stat4, Tep1, Rars2, Rcl1, Cpvl, Ret, Snx4, Tex9,
Orc3, Kdm3b, Grid2, Galnt2, Osbpl1a, Lamp1, Hnrnpa3, Colgalt1, Ttc3, Ubqln1, Zbtb2, Ap1s3, Als2, Ano1, Xrcc6, Pdlim7, Pdgfc, Arpp21, Tatdn2, Ahctf1, Mcee, Zswim2, Pradc1, Trib1, Rps25,
Kctd15, Rab11a, Ankrd16, Snx31, C5h1orf216, Pds5a, Fchsd1, Ppp4r4, Kcnq5, Rnd3, Cntnap3, Magi1, Rbm45, Gldc, Dhdds, Rab3ip, Chd2, Sybu, Il12rb2, Btf3, Cpe, Taf2, Tango6, Dapk1, Xiap,
Rin3, Dact1, Bclaf3, Mrpl52, Otor, Auh, Arrdc1, Ca12, Plxnb2, H2bc12, Tdg, Plch1, Igsf8, Duox1, Rps6ka4, Rars1, Klkb1, Ndc80, Slc38a6, Pias4, Wapl, Babam1, Adipor1, Kdm5d, Erlin1,
Polh, Col16a1, Clec2d, Pin4, Cd82, Tnfrsf9, Rccd1, Ttc21a, Cd7, Myo19, Kcnk7, Ptpn23, Dnm1l, Herc6, Msantd4, Tmem123, Ptpa, 4933427D14Rikl, Fbxl18, Ttyh3, Selenbp1, Ccdc24, Cdc73, Ranbp2, Ska1,
Rad23a, Ccdc15, Fcer1g, Ints6l, Cplane1, Pcdh18, Scrib, Bard1, Poln, Gnb5, Hs3st3b1, Nlrp1a, Ephb4, Rhoj, Ybx3, Cpsf1, Rbm39, Rgl2, Tlr2, Myh15, Mef2d, Igdcc4, Aldh16a1, Etf1, Tedc1,
Notch2, Taf4b, Armc10, Vps8, Ets1, Ca13, Dync1li2, Btbd2, Golga2, Tmem230, Clec10a, Mms19, Fgd5, Pdik1l, Mrps35, Creb1, Plcd4, Rnf157, Bod1l1, Ncf1, Tcf7l2, Ctdsp2, Ark2n, Anxa5, Ccdc171,
Commd6, Pstpip2, Jmjd1c, Bco1, Rnf168, Smim45, Sh3bgrl2, Niban2, Slc66a2, P3h3, Hck, Rbl2, Adck1, Rad52, Ccdc91, Aen, Mcmdc2, Gsn, Fbln2, Alg6, Ambp, Ambra1, Gramd2b, Slc45a4, Fat4,
Cdc42ep3, Zc3h18, Dcaf17, Arl14ep, Art5, Unc13a, Cmc1, Lifr, Tyw1, Crip2, Ehmt2, Smurf2, Zfp683, Cd36, Zwilch, Papola, Mroh8, Polr3h, Ripk2, R3hcc1l, Xrcc4, Hnrnpa2b1, Sphk2, Wdfy3, Pcdh11x,
Pgm1, Sgcb, Blm, Capn12, Myo9b, Qpctl, Serpinf2, Abhd12, Cenpw, Fyco1, Acvr2b, Mical2, Epb41l2, Cul4a, Aasdh, Ptpn12, Ildr1, Rif1, Ubxn2b, C20h6orf89, C6h14orf180, Setd4, Clic1, Szrd1, Gmps,
Ttll1, Zswim6, Ctxn2, Rbm24, Vcam1, Slc39a11, Ccng2, Qki, Serinc2, Prpf19, Rmnd5b, Ggnbp2, Pla2g6, Anapc1, Lars1, Kiaa1210, Mtif2, Inpp4a, Fggy, Thap3, Timeless, Frs2, Mark1, Prss57, Stab1,
Gna14, Pdzrn3, Pigs, Rad50, Mtcl2, Susd2, C2h4orf17, Hmg20b, Nmt1, Dpysl5, Zfp839, Snapc5, Slc5a6, Kcp, Apba2, Nqo2, Usp33, Uncx, Ube3a, C1h9orf85, Klhl22, Lrba, Rnf216, Dmc1, Vapa,
Lhpp, Sdha, Ddx41, Sarnp, Iqgap3, Entr1, Dnajb12, Mecr, Pola2, Tcerg1, Stk38, Thap2, Ip6k2, Azi2, Setd1a, Map3k4, Wdr46, Stk38l, RT1-CE16, Dpagt1, Nudt9, Slc25a25, Enox1, Acly, Celf5,
Uba2, Tent5c, Slc27a4, Wars2, Slc9a3, Adck2, E2f3, Ssc5d, Tbc1d2, Glmp, Pak4, Ccdc9, Fstl5, Rasef, Akr1a1, Ppara, St8sia6, Ints8, Bmal1, Slit1, Stac, Optn, Psme1, Satb2, Stk10,
Slc25a30, Khdrbs1, Dnajc1, Odad2, C18h18orf54, Srsf3, Phf23, Prkaa1, Cyp51, Cntln, Rusc2, Garem1, Bcas1, Tomm70, Abcc1, Depdc7, Cyp2d4, Ccdc85c, Faap100, Dnah7, Zfhx3, Mcu, Tmem131, Col14a1, Vit,
Ppil4, Brip1, Mknk2, Il20ra, Ago2, Slc6a17, Tbc1d14, Zfp148, Sulf1, Kdm6a, Npl, Bicdl1, Tspan7, Wipf2, Gnas, Clk2, Rab23, Ireb2, Igsf9, Hecw1, Tg, Ntrk1, Rell1, Eri1, Samd13,
Jdp2, Dnah17, Fam117b, Dscaml1, Ephb2, Lrrc74a, Treh, Aacs, Akap6, Phf7, Mpdz, Rpusd3, Ccdc85a, Abi3bp, Trappc4, Ppp1r18, Nolc1, Eva1c, Polr3b, Ankrd13c, Gpr155, Rbm47, Hltf, Heph, Crebbp,
Plekha8, Anxa2, Plekhf1, Eml2, Ptpn11, Cdc6, Septin7, Pigu, Prpf18, Prex2, Sulf2, Clec6a-ps1, Hif3a, Cfap210, Pprc1, Mbnl1, Slamf6, Asap2, Ly6g5b, Senp2, Pyroxd2, Slc23a1, Zbtb20, Syne3, Sult1a1,
Acap3, Ankh, N4bp2l2, Cyp26c1, Mrpl49, Alpl, Fnip2, Nfkbib, Serhl2, Ralgapb, Odf2l, Actr5, Apoe, Ippk, Fbrsl1, Cep295, Gfm2, Gsdmc, Riok2, Fbxl20, Skil, Dync1i2, Mdfic, Ptbp2, Dpp3,
Necab2, Nup160, Smcr8, E4f1, Coro6, Cnih2, Pank4, Htr2c, Armh1, Adamts7, Tln1, Usp21, Tpd52l2, Hectd1, Rock2, Plpp2, Galk2, Rpl22l1, Bdkrb2, Nae1, Dpp10, Fryl, Ascc3, Aif1l, Dennd3,
Slc5a9, Slc26a8, Tex264, Usp38, Zpld1, Me3, Cyb561d1, Zdbf2, C7h12orf75, Sprr1b, Emc8, Espl1, Vsig10, Optc, Dock7, Pdgfrl, Phf1, Nid2, F11r, Rps2, Adgrg4, Tcf12, Zfp867, Acat2, Zkscan4,
Ctdspl2, Bicra, Sacm1l, Apoc1, Zfp362, Zp3, Flna, Bckdhb, Ncr1, Myo1c, Gpr35, Mycn, Asic1, Samm50, Pigb, Vps4a, Bkgd, Micu3, Itgb3, Dennd4a, Spryd3, Mgme1, Thada, Kdm5b, Tgfbr1,
Ctif, Slc71a1, Tsg101, Spag1, Celsr3, Slc25a28, Cnot10, Mctp2, Hscb, Grn, Klhl1, Mill2, Pgm3, Morc3, Ino80, Aaas, Rnf181, Rsu1, Sc5d, Nol10, Spmip2, Atxn10, Arhgef1, Acox1, Dnah3,
Dync1li1, Eng, Cacna2d3, Klf3, Adarb1, Ptgfr, Rgl3, Uevld, Tfpt, Ubr2, Ptpn1, Kcnc2, Unc50, Wdr97, Polr1d, Dcdc2a, Atr, Acsl3, Rundc3a, Arpc2, Ggcx, Slc71a2, Pkp4, Hacl1, Farsb,
Sipa1, Daglb, Tmem175, Mipol1, Fastkd2, Arhgap26, Rnh1, Wwp2, Itgbl1, Rtkn2, Atp10b, Hunk, Tmem201, Coq5, Clasp2, Zfp711, Nup98, Cabin1, Xpot, Atp6v1h, Oxa1l, Tnfrsf10b, Myl6, Ms4a6a, Caprin2,
Tasp1, Coil, Ampd3, Lrch4, Xpo7, Stat1, Asah1, Smpx, Mrps30, Ebf4, Trank1, Arsa, Nfkb1, Ift56, Spg11, Abhd14b, Tmem222, Rapgef2, Lamc2, Brsk2, Fmnl3, Rfx2, Yaf2, Ano5, Smoc1,
Socs4, Prpf6, Dgkg, Zbtb37, Ncoa4, Rapgef5, Abcb10, Ppil3, Copb2, Cracr2b, Ube2j2, Tom1l1, Zzz3, C1ql3, Rps6kb2, Kmt2b, Cdc5l, Cacna1h, Dll4, Pdzd4, Pgm5, Saxo6, Gria4, Pias1, Col5a1,
Metap1, Kansl2, Gk, Ngef, Akap1, Gcdh, Ulk1, Fanca, Epb41l4a, Med24, Atxn7, Cep170b, Gja4, Sptlc2, Mib1, Pgbd1, Musk, Tomm40, Rnf185, Aak1, Uvrag, Epn2, Slc35b4, Arhgdia, Vps35,
Cct5, Tmem131l, Card19, Fam124b, Morn4, Etv1, Mapk1, Gtpbp4, Timp2, Marchf7, Trnt1, Lrrc49, Pld1, Pdxdc1, Grcc10, Slc25a41, Kcnc4, Pim2, Aspm, Ggt5, Cep112, Akap17a, Glb1l2, Tfb2m, Nutf2,
Rex1bd, Sdccag8, Mamdc4, Fyttd1, Ttc28, Mcm6, Id3, Mob3b, Hipk3, Dennd4c, Wasf1, Rmnd1, Atp9b, Caps2, Sf3b3, Grin2a, Ces3a, Smpdl3a, Aldh1l1, Adgra3, Snx24, Nfasc, Plxna1, Mettl13, Smc6,
Slc27a3, Nr1d1, C2, Umodl1, Glb1l3, Myo1b, Mrto4, Nlrp2, Zdhhc4, Baz2a, Ctnnbl1, Atp8b2, Oga, Tek, Ehbp1l1, Fstl1, Adgrf1, Abtb3, Syt6, Ahr, Ovch2, Adgrf5, Gmfb, Pkn3, Rarg,
Snx19, Itgal, Csf1r, Nrxn2, Slc6a15, Ccp110, Fubp3, Ddx54, Iqcb1, Trmt2b, Pip4p1, Tspan18, Tbc1d16, Col5a3, Esco2, Zfp277, Snx17, Psen1, Phospho1, Orai2, Rgs11, Ppp3ca, Mfap5, Map1lc3a, Fermt2,
Supt5h, Cdh15, Orai3, Rdm1, Qtrt2, Wipi2, Lgals8, Nek11, Catspere, Cdk18, Miso1, Kcna1, Madd, Boll, Tmem45b, Smg5, Adipor2, Sipa1l3, Cd72, Fam168a, Map2k4, Crybg3, Ilkap, Nek1, Arl4d,
Kdm4b, Sfxn4, Mettl22, Ntm, Catsperq, Hacd3, Vwa1, Pknox1, Top3a, Ptprf, Pls1, Ubr5, Tns3, Nlrp14, Cog3, Cecr2, Plin2, Reln, Zmat3, Ooep, Slc43a2, Spryd7, Tmem219, Ccsap, Cdo1,
Tfap2e, Lrriq4, C11h3orf38, Trpm2, Tspan32, Abca9, Spata4, Wdr4, Card9, Phldb1, Adig, Dock10, Rph3a, Ino80c, Ephb1, Jmjd8, Eapp, Ptprh, Parp9, Kalrn, Exosc8, Hars1, Eif3a, Nup133, Cplx1,
Trio, Habp4, Clec4e, Plxnb1, Cdt1, Zcrb1, Col25a1, Tf, Snd1, Gpbp1, Tecpr1, Zbtb18, Dlec1, Zmynd8, Cpxm1, St3gal6, Slc25a33, Khsrp, Cabyr, Frzb, Jarid2, Washc5, B4galt7, Naga, Nacc1,
Dohh, Zscan26, Krit1, Rfx8, P4ha2, Acsl6, Gyg1, Cpb2, Fam184b, Trmt44, Ccdc178, Wdfy1, Srek1, Sntb1, Prrc2b, Ddx50, Cct6b, Prag1, Nmu, Rab11fip1, Nt5c2, Ncapd3, Lpin1, Stradb, Slc38a12,
Tbx19, Bub1b, Adgrd1, Radil, Slc36a1, Nfib, Pigv, Med13, Zdhhc20, Tmc8, Aar2, Nhp2, Atp12a, Zfp287, Slc4a1ap, Cand2, F8, Cytip, Cmya5, Scn7a, Qsox1, Osbpl5, Enpp6, Tpcn2, Nvl,
Fmnl2, Sfmbt2, Mdh1b, Cast, Seh1l, Rapgef4, Cdkl3, Akip1, Map3k2, Agpat3, Pum3, Mei1, Tacc1, Tmem220, Reck, Hdac7, Cerk, Mast2, Nin, Epn1, Tmem64, Slc7a8, Atl2, Chrd, Shisa5,
Fam171b, Naca, Serp1, Kiaa1614, Cfap100, Rc3h1, Mettl17, Itpr2, Vps13b, Sf3b2, Myom1, Pkib, Rbm46, Pign, Aqp9, Ube4b, Agap1, Arhgap32, Odf2, Baiap2l2, Phrf1, Dhx8, Nrg3, Ankzf1, Cnot8,
Inpp1, Svep1, Nfkbil1, Zfp426, Smad1, Wsb1, Angpt1, Ice2, Wdr25, Aass, Nalf1, Cdan1, Shprh, Pomp, Ppm1d, Uchl5, Lin7b, Bicc1, Pnpla7, Mapkapk5, Elac1, Zcchc24, Tmem87b, Dtx3l, Sec61a2,
Atp1a2, Iqsec3, Dsc3, Gucy1a1, Lrrfip1, Rab37, Tmem161a, Snap23, Add3, Anxa6, Bmp2k, Dgkd, Sdhaf2, Ktn1, Traf3, C1h19orf47, Chic1, Noc3l, Rrbp1, Tecr, Mga, Cacnb2, Hsd17b13, Rusc1, Ccdc146,
Magi2, Slu7, Ankk1, Rad17, Hectd4, Asb1, Cyren, Hhat, Chd9, Map2k7, Cops2, Tceal3, Eya2, Map3k15, Catsperg, Pcmtd1, Gm2a, Adamtsl1, Med27, Fam151b, Pear1, Myom3, Ankrd27, Ankrd6, Clstn2,
Glcci1, Mterf4, Preb, Prox2, Vps26b, Stk36, Dnajc21, Lcmt1, Kdm2b, Dnttip1, Ints10, Xpo6, Prss35, Ulk4, Slc4a7, Kif11, Tmem9b, Tiam1, Abca8, Pde4a, Stox2, Cdh11, Snx9, Gnl3l, C18h5orf46,
Ephb6, Vegfb, Limd1, Rbbp8, Ubr3, Ap1b1, Gnao1, Nt5dc2, Ufd1, Gin1, Itga11, Gtf3c2, Snx12, Mfsd12, Adcy4, Mtmr1, Metap1d, Rad54b, Atp1b1, Wdr1, Strn, Rere, Cables2, Marchf6, Sorl1,
Btbd1, Sharpin, Sin3a, Pif1, Thra, Vav3, Hdac5, Btbd10, Kctd2, Nckap1l, Mdga2, Kpnb1, Acad10, Enpep, Usp53, Mylk4, Frem2, Dcbld2, Ksr1, Ankrd24, Dmgdh, Slc15a5, Als2cl, Ddx39a, Ncoa3,
Slc35a5, Klf13, Zfp113, Tanc2, Afdn, Ell, Bcar3, Havcr2, Parp10, Slc9a9, Stk3, Gmfg, Tmem161b, Hdac10, Dnpep, Dmxl2, Cpsf2, Zbtb21, Melk, Abat, Slc29a4, Dusp10, Coq6, Gtpbp8, Kctd10,
Atp7a, Rrm2b, Mphosph6, Rai14, Jam2, Atp5po, Ndst1, Nckipsd, Dop1a, Ptgis, Zfx, Rnf10, Rtn3, Naalad2, Msi2, Rxra, Psma5, Gbp1, Slc4a11, Rbbp5, Cep164, Cpne3, Gpn1, Hacl2, Sema4d,
Ndufaf4, Kat6a, Fam234a, Calcr, Mtus1, Phf8, Myl12a, Lilrb3, Apc, Kiz, Hopx, Abca8a, Zfp386, Atp11b, Micall2, Colec12, Sppl3, Sp100, Xpo1, Noa1, Fcgbp, Khdc4, Zfp185, Ddr2, Pfkp,
Dip2a, Lin28b, Rarb, Ptpn18, Osbp, Med13l, Btn2a2, Rundc3b, Gnptab, Acrbp, Lad1, Uba3, Kcnk10, Sema4c, Ppp1r21, Tmc7, Ndufaf6, Adgrb3, Focad, Mmp8, Rimbp2, Ppm1k, Taf8, Rnf126, Ncf4,
Ctnnal1, Agmo, C1s, Usp9y, Cd99, Ube2a, Cert1, Pstpip1, Scmh1, Stk25, Dnajc27, Il1rap, Pacsin3, Creb3, Ddx10, Grik3, Cln6, Lamb1, Smarca1, Ldah, Mybpc3, Aff2, L3mbtl4, Tia1, Plcxd3,
Ulk3, Vill, Apbb3, Unc5b, Dnah12, Vwa8, Spred1, Cers6, Mettl5, Csmd3, Rbbp6, Herc2, Cd101, Mak, Lpcat2, Cchcr1, Sbds, Tpk1, Ccz1, Upb1, Actr1a, Slc2a4, Pwp2, Gsdma, Dpy19l4,
Setx, Wnt2, Sorbs3, Asxl2, Shf, Retsat, Pik3ap1, Eif2ak1, Tti1, Cacfd1, Col19a1, Tdrd7, Zfp862, Mtfmt, Svbp, Xylb, Fcnb, Eif2ak3, Pimreg, Ccdc34, Myo15b, Slc25a26, Mcm9, Tp53bp1, Id4,
Atp6v1c1, Slx9, Abcc9, Ceacam19, Rela, Col18a1, Hps5, Fbxo15, Cops3, Eml6, Eri3, Ufc1, Urb1, C9orf72, Flii, Kif17, Prkn, Rbm34, Epha5, Astn2, Hip1, Cnksr2, Rab12, Snx21, Sema3b,
Sntb2, Lsm1, Rfxank, Oxsr1, Magi3, Itk, Snrnp40, Top2b, Rttn, Clpx, Med26, Usp39, Atg9b, Arrb1, Srp19, Klrg1, Slc6a6, Ppp1r37, Luc7l1, Dnhd1, Rnf169, Nrf1, Ano3, Fkbp3, Nptx2,
Prkcq, Cwc25, Zc3h7b, Ipo4, Dnaaf9, Sec61a1, Nav3, Katnal1, Appbp2, Med16, Cacna1g, Nbeal2, Galc, Wdr47, Nlrc5, Plagl1, Tex38, Alkbh3, Agr3, Ms4a4a, Brca1, Col9a3, Prom1, Togaram1, Fancl,
Ces2h, Jag1, Tmtc3, Fbxl2, Rpap1, Mapk8ip3, Otud7b, Laptm4b, Ankrd33, Rpl8, Ganab, Zyg11b, Far2, Prdm15, Ndufa1, Arhgef5, Pik3r1, Dab2, Srcin1, Ltf, Tmem116, Dcc, Cpne5, Btg1, Dusp19,
Tmem132d, Rad23b, Dnajb14, Traip, Arap1, Plekhb2, C2h5orf34, Mapda, Stard3, Cep85, Fbxo32, Il1rapl1, Krt33a, Cblb, Bdp1, Nudt1, Mvk, Strap, Wdr45b, Fam228b, Commd7, Tra2a, Lgr4, Yipf4, Oscar,
Tspo2, Mindy2, Zc3h12b, Pes1, Adgre1, Syk, Bclaf1, Abcb5, Patl2, Abcg2, Plbd2, Zc3h12d, Pdcd6ip, Psmd10, Frmd4a, Ptprc, Brat1, Wwtr1, Uap1l1, Ndc1, Arhgap9, Arf6, Ptpn7, Atp2b3, Foxn1,
Or2h1, Slc16a10, Hyou1, Ears2, Tars1, Mok, Fbxo31, Alg12, Sfmbt1, Flt4, Phaf1, Filip1, Hspa13, Nsun6, Zfp532, Rab13, Sec23b, Evc, 2510039O18Rikl, Nme7, Rasip1, Rnpep, Becn1, Casp12, Ucp2,
Bst1, Rubcnl, Ranbp17, Med14, Ric8a, Tkfc, Ccdc13, Kxd1, Dync2li1, Phf20l1, Hat1, Cnbd1, Galnt18, Nptn, Lrrc8a, Nde1, Parp6, Slc25a38, Cdc27, Ybx1, Serpinb5, Clvs1, Paqr5, Mllt6, Ube2k,
Nubpl, Wdr48, Sh3glb2, Anapc4, Ern2, Nhs, Arhgef3, Psmb2, Trpv2, Prss53, Abcb6, Pcgf6, Eif5, Qrich2, Borcs5, Snx16, Hdhd3, Flt1, Anks1b, Chfr, Rbm19, Cptp, Akna, Zc3h15, Ms4a14,
Me2, Mfap2, Cenph, Dlc1, Rgmb, Ddrgk1, Nol7, Ankrd13a, Timm44, Trappc8, Rgs9, Gale, Brf1, Mfge8, Jag2, Ganc, Spc25, Msl1, Rdh13, Stk31, Bms1, Zup1, Ubac1, Grik2, Nampt,
L3mbtl3, Cep350, Kmt2d, Otogl, Tmem8b, Fbxl6, Psca, Rps4x, Cradd, Shoc1, Nup210, Ptn, Smc5, Acaca, Eif2b4, Fhip2a, Adh5, Fstl3, Fgd2, Trim58, Arid2, Recql5, Nadk, Zim1, Zdhhc13,
Dmpk, Abcc3, Rabggta, Xrn2, Etv6, Tafazzin, Emc1, Ceacam20, Tmx3, Arl8b, Trim65, Nell2, Lmo1, Zfp282, Pip5k1b, Trim68, Thoc3, Spmip11, Bckdha, Adgrl3, Ark2c, Nr2c2, Cdk1, Otub2, Idnk,
Rsad2, Cthrc1, Dnajc17, Ahi1, Sptbn4, Zbtb38, Nek4, Capg, Sh3kbp1, Psmd3, Tcp11l2, Adcy7, Kif20a, Egr1, Rala, Zfp729, Mrpl48, Arpp19, Tmem216, Ranbp6, Tmco4, Rab11fip3, Pde4b, Pik3cg, Sgo1,
Emsy, Fndc3a, Morf4l2, Edaradd, Slc35f3, Ak2, Lysmd4, Nek6, Golga3, Ankrd22, Ndrg2, Sytl4, Stk11ip, Bnip1, Celf1, Alms1, Grb2, Tnk1, Arhgap17, Ipo5, Dennd4b, Tmem170a, Nop58, Selp, Oprl1,
Bsn, Anxa10, Hdac6, Grm1, Trip6, Ap1m1, Arhgap31, Elovl1, Fhad1, Gramd1c, Engase, Cd47, Jmjd6, Ptp4a2, Hibch, Dnah8, Ido2, Zbtb34, Camsap1, Sun1, Syt13, Tufm, Slc39a10, Hemk2, Arid4b,
Lrif1, Zfp582-ps1, Prkar1a, Hectd3, Xpnpep3, C13h1orf21, Msh4, Aftph, Kmt2c, Sh2d5, Fcmr, Ccar1, Cnksr1, Pappa2, Zdhhc21, Cfap91, Hnrnpab, Psme2, Xpo4, Sec31a, Trip13, Smg6, Tbc1d1, Slc25a32, Slc50a1,
Med15, Adamts8, Yme1l1, Emilin1, Srfbp1, Smdt1, Igf2bp3, Sorcs3, Srsf6, C11h3orf52, Rnf151, Rasa2, Endod1, Wrap73, Yap1, Slc2a8, Prelid1, Adgra2, Mx1, Zic4, Kiaa0586, Mcoln3, Cadps2, Fam161a, Tm9sf2,
Slc18a2, Orc6, C1rl, Natd1, Kank3, Epas1, Phyhd1, Arhgap18, Ttll4, Pcsk6, Sort1, Aph1b, Maea, Lpp, Spn, Mbp, Adamts14, Esco1, Lvrn, Pxn, Marco, Ppp1r9a, Plekhg1, Klhl17, Deaf1,
Srbd1, Ripk3, Zmynd10, Vwce, Psmd6, Itprid2, Cltc, Irgm, Pard3b, Clasp1, Adgb, Tvp23b, Dph6, Shank2, Tnc, Srrm4, Kntc1, Epb41l3, Slc1a6, Btbd9, Cdk11b, Smpd4, Cfap58, Ift74, Psd4,
Sirt1, Stag3, Pfdn4, Scyl2, Ccdc154, Mroh6, Arvcf, Zfp395, Tpte2, Megf6, Slc7a2, Myo5b, Nr2c1, Uap1, Cdc7, Heatr1, Osgep, B4galnt4, Ifrd1, Csf2rb, Ppcdc, Arcn1, Spag17, Fbxl13, Cpsf6,
Csnk1g2, Plk5, C19h1orf198, Emp3, Kiaa2012, Mgst3, Sccpdh, Cc2d1a, Polm, Nme5, Tlk1, Zmiz2, Taf1c, Macf1, Iah1, Hikeshi, Got2, Mta3, Mmp16, Tut7, Sh2b2, Mad1l1, Elp1, Acer3, Usp25,
Arfgef3, Tasor, Bcar1, Mov10, Plxnc1, Rapgef6, Hipk1, Ppp4r2, Ice1, Zfp618, Tdrd9, Tead1, Sucla2, Pold2, Tekt2, Rexo2, Lonrf2, Fbf1, Spink5, Adamts1, Mfn1, Pilral1, Asap3, Pag1, Myo3a,
Rnf114, Fgf13, Msl2, Synj1, Mprip, Prdm1, Rnps1, Cyp39a1, Tagln, Adamts13, Tle1, Sh3bp4, Ergic2, Pnpla4, Slc12a8, Pklr, Spmip4, Slc36a4, Spats2l, Ylpm1, Itgax, Plec, Ncln, Slc10a7, Clmn,
Srsf4, Slc37a1, Mapk12, Mst1r, Eml3, Ttc23l, Poli, Wdr91, Nebl, Agk, Gstm5, Gpr158, Olr59, Rig1, Zfp90, Gigyf2, Nipsnap3b, Crispld1, Ablim2, Eif4g3, Carns1, Tdo2, Pcm1, Ccdc7b, Kif14,
Ptchd1, Fam193a, Pde6b, Unkl, Msh3, Eme1, Ezh1, Ssr1, Vldlr, Tbc1d10c, Tshz1, Usp48, Cetn2, Slc9a7, Ttbk2, Ccdc191, Ccdc63, RT1-Ba, Ctnnd2, Mapk6, Tacc2, Trit1, Bag6, Ppp2r2c, Ppp2r5e,
Tapbpl, Secisbp2, Cdca8, Ddb1, Mcc, Txnrd3, Dnaaf4, Adgrv1, Nup155, Chd4, Kif27, Fam216a, Herc3, Slc9a5, Tmem170b, Igsf5, Prxl2a, Cyb5r1, Celf2, Nhej1, Lmo2, Syt11, Ammecr1l, Col15a1, Zdhhc3,
Slc39a6, Mcm10, Zzef1, Rtca, Cldn7, Stard9, Pacsin2, Gabrb2, Stk17b, Vps52, Fyn, Nphp1, Irx5, Srgap1, Nfat5, Wwox, Sec23a, Morc2, Ocel1, Ccdc174, Kazn, Plch2, Thumpd3, Klhl15, Cdh26,
Vps53, Parn, Plekha7, Cenpx, Rasgef1b, Azin2, Notch4, Mark2, Rab28, Gcn1, Hdac4, Mbip, Crybg1, Pla2g5, Dck, Top1, Sbno2, Cd83, Dipk2a, Jak3, Gcc2, Slc44a2, Slit2, Mmp15, Ppp2r1b,
Dimt1, Sbk1, Dnajc13, Fig4, Inpp5e, Nqo1, Atf7ip2, Gripap1, Tut4, Ptpre, Heatr5a, Tmem192, Klf11, Pus10, Ccdc3, Rmdn2, Tsacc, Inava, Tbata, Triqk, Tubgcp6, Napepld, Herc4, Eif3h, Ltbp3,
Adgrb1, Rer1, Pcare, Gins1, Morf4l1, Rpsa, Dcp2, Rps11, Spsb1, Ube2o, Tgfb1i1, Gbe1, Vcf2, Asnsd1, Ccdc125, Meg3, Capn10, Dock3, Mphosph9, Atp10d, Ccdc150, Piezo2, Ociad2, Nlk, Ceacam6,
Cfap161, Atxn7l1, Osmr, Lgals3, Btaf1, Snap91, Neo1, Serpinb3, Cask, Scap, Rexo4, Ralgapa2, Drg2, Mfsd11, Imp4, Runx1t1, Kcnma1, Trim25, Usp44, Cnot6, Krt82, Mlkl, Ccdc73, Fhip1a, Cog2,
Helb, Muc5b, Stkld1, Tbc1d32, Tnrc18, Snx25, Kctd19, Cdh20, Cog8, Commd10, Cped1, Stk33, Hmmr, Ints7, Sptb, Aptx, Tmem92, C5h1orf159, Pkp3, Gfpt2, Aldh5a1, Ddx3x, Baz1a, Klhl13, Chd1,
Hdac11, Chrna10, Bpifa3, Srr, Ppp6r3, Eepd1, Alb, Fam204a, Chtf18, Ddx31, Syndig1, Akap12, Ankdd1b, Anxa4, Lpcat4, Stap2, Rab5b, Vcpip1, Nlrc3, Kdm1a, Atxn2, Nrdc, Fn1, Cfap43, Ncam1,
Lrrc8c, Ttf2, Arhgap10, Kiaa1671, Arhgap5, Diaph1, Irak1, Cmtm7, Alg9, Adprs, Nxt1, Cdk8, Sncaip, Spmap2, Rab6a, Mphosph8, Ajap1, Snhg11, Txn2, Mta1, Igflr1, Usp9x, Micu2, Ager, Itsn2,
Erh, Dffb, Wdr88, P4ha3, Arhgap4, Nid1, Mapk9, Mrtfb, Ppil2, Rcn2, Helz, Ep400, Kif22, Map2k2, Vwa7, Tmed5, Cers3, Atp11c, Zfp318, Dcaf12, Zfp560, Prodh1, Clgn, Cdh24, App,
Mier2, Dram1, Slc25a36, Tasor2, Nccrp1, Arfgef1, Srl, Tsn, Gle1, U2af1, Rnls, Muc6, Ankrd42, Mgat4d, Rnft1, Tex14, Ltbp1, Mllt10, Igfbp7, Cspp1, Jaml, Cyp4v3, Ttk, Fam91a1, Slc9c1,
Pml, Rapgef1, Rps6ka6, Mapk10, Scel, Atp6v0a2, Tfe3, Glra2, Gadd45gip1, Ubb, Spata2, Srpra, Pld4, Tnfrsf11a, Plce1, Zfat, Clcn7, Eqtn, Alg13, Guf1, Limk1, Ibtk, Wnk3, Capn3, Adamts2,
Faf2, Nufip1, Wwc3, Sel1l2, Slc12a7, Gdi2, Ptprn, Agbl1, Synj2, Myh10, Usp28, Alkbh2, Ipo13, Cep89, Zfp644, Il1r1, Usp15, Ttc17, Cenpf, Smarcd2, Zfp475, Tspo, Nckap1, Bbs7, Grpel1,
Chd3, Rrm1, Enpp3, Ccdc152, Trappc3, Rcc2, Mon2, Prkci, Endov, Rabl3, Usp42, Arhgap42, Aifm2, Usp32, Pds5b, Cnot4, Mmd, Yeats4, Rgsl1, Ifrd2, Lsm14a, Srp9, Iffo1, Prrc2c, Sestd1,
Ppm1b, Kif1b, Dbp, Rhot2, Hnrnpdl, Tmod1, Pdzd7, Zfc3h1, Dhodh, Gramd1a, Kif6, Atl1, Adap1, Naprt, Eif2ak4, Cdnf, Cyb5r3, Hspa14, Ero1b, Ptprk, Fcgr2a, Acap1, Itgb5, Wdr27, Tmem167a,
Phc1, Rbm12b, Zfp143, Arfrp1, Mtm1, Sin3b, Vps54, Psmd1, Zranb2, Rbm41, Ephx2, Dpysl2, Rragd, Fbxo25, Dpp7, L3hypdh, Slco6b1, Ankar, Kri1, Huwe1, Dnah5, Wwp1, Grid2ip, Ppa1, Zdhhc5,
Pcif1, Armc3, Rinl, Unc13d, Enah, Slc9b1, Smarcc1, Arln, Hdlbp, Pilra, Arhgef12, Des, Mgat1, Prim2, Man2b2, Hpse2, Scrn3, Mid1, Myocd, Hgf, Dennd2c, Ddost, Myo1e, Naa30, Eef1akmt2,
Blnk, Vars2, Cdc26, Spata6l, Tubg1, Pmpcb, Phlpp1, Sfi1, Timcc, Prkab2, Ciita, Cog5, Kiaa1755, Snx30, Adprhl1, Tbc1d8, Lepr, Meis2, Srp72, Gli2, Il17rd, Armcx4, Tent2, Rbpms, Galnt15,
Gatad2b, Ddias, Fsd1, H3f3b, Irak4, Slc8a3, Srp68, Sema3f, Bmal2, Tmco2, Akap13, Cnst, Creld1, Mylip, Pcnx4, Sim1, Supv3l1, Cenpc, Kiaa0930, Ppp1r3b, Pip4p2, Dnd1, Ddx6, Alkbh8, Spata20,
Zbtb22, Fam184a, Tra2b, Sri, Ccdc117, Itga8, Arhgef18, Ankrd17, Atad2b, Pcca, Grip2, Gpbp1l1, Zfp384, Zmym6, Kndc1, Nr1d2, Atp6v1g1, Nudt6, Dmac2, Lgr5, Trps1, Frg1, Fsd1l, Ece1, Cd40,
Luc7l3, Smim43, F13a1, Rictor, Smlr1, Dennd2b, Wdr73, Poc1a, Troap, Zcchc4, Scn8a, Ywhae, Lrrc23, Ghr, Gpr132, Cap1, Dsel, Atp6v1b2, Naa15, Gse1, Pfkfb2, B4galnt3, Rbm26, Med6, Sorbs1,
Klf10, Spta1, Arhgef37, Col6a5, Mgat4c, Sdk2, Il5ra, Prg2, Zfpm2, Chd6, Cacul1, Akr7a3, Abr, Syn1, C11h21orf91, Nol11, Prxl2b, Abcg1, Apex2, Xrcc3, Rab3il1, Dph5, Haus6, Snhg7, Tcaim,
Cdkal1, Rgs14, Mapk4, Bcl7a, Asmtl, Ca3, Reep2, Hcrtr2, Acsl5, Mia3, Pik3r6, Arap2, Foxa1, Dynlt5, Tm7sf3, Srsf2, Pbx1, Ep300, Fam114a2, Heatr6, Scrn1, Adgrb2, Galnt7, Fosl1, Sbsn,
Elane, Foxred1, Rtn4ip1, Parg, Adgrg6, Marchf2, Trerf1, Chchd1, Robo4, Nop56, Mtor, Mdm4, Man2b1, Ncam2, Wdr19, Msn, Cyb5b, Acsf3, Phf19, Midn, Strada, Tsks, Dkk1, Ddx18, Tollip,
Tln2, Vps39, Lef1, Bcl7b, Ufl1, Skic2, Chaf1a, Kif16b, Chid1, Tcf3, Ube2g1, Hhip, Med22, Ric1, Sars2, Mat1a, Mark4, Gabrg2, Nos1ap, Psip1, Grin2d, Zfp512, Ncoa1, Usp37, Scara3,
Hspa12b, Eaf1, Trpm7, Myom2, Ola1, Col4a4, Ptch2, Hnrnpl, Nwd1, Slc35e3, Epm2a, Nrp2, Ppm1n, Bltp1, Kiaa0232, C10h16orf89, Kmt2a, Fam120b, Phtf2, Sox5, Hif1a, Nup85, Ppargc1b, Tmem60, Ror1,
Plagl2, Atp6v0e1, Ferry3, Exosc7, Brwd1, Adar, Psph, Lama1, Litaf, Iars2, Zswim8, Zfp36l1, Rmnd5a, Nrxn1, Itgav, Afap1l1, Hgs, Dennd1c, Wdr75, Atxn2l, Amz1, Fads3, Carmil1, Hmgcr, Slc38a8,
Tk1, Tdrd3, Cdh9, Ndufs1, Smoc2, P2rx7, Hadh, Chp1, Lrrc40, Gtf3c4, Ppp6r1, Appl1, Lamb3, Adsl, Gemin7, Cep120, Eps8, Rab35, Ccser2, Dgat1, Gen1, Racgap1, Ulk2, Dock1, Ash2l,
Tada2a, Dnajc22, Smim7, Mrpl13, Myh13, Cep170, Slc30a5, Cacna1a, Evi5, Csmd2, Nedd4l, Tprg1, Adam33, Creld2, Cox6b2, Scaf11, Eif1ax, Ywhaz, Palm3, Gtf3c1, Gphn, Tnfrsf25, Mcoln1, Ms4a12, Actg2,
Dcbld1, Abcc6, Sgsm2, Camkmt, Ezh2, Rnf17, Gata3, Lmbrd1, Dhx37, Ogfod3, Mef2a, Tll2, Slc60a1, Adpgk, Trmt5, Slc66a1, Gpa33, Lmbr1l, Apol2, Znf568l-ps1, Riok1, Slc68a1, Mgrn1, Tet2, Pik3r4,
Wdr3, Adamts19, Aff3, Rap1gap2, Suz12, Csmd1, Sh3gl1, Bcat2, Kcne4, Tmem135, Acat1, Ostf1, Sema4f, Rnf135, Caprin1, Slc28a1, Minpp1, Foxj2, Kics2, Glra3, Vta1, Fcrl5, Pex26, Smarcal1, Ticrr,
Nhlrc3, Lep, Naa60, Cep250, Esrra, Acsm5, Cul1, Clic4, Mast4, Oxct1, Pard6b, Gatb, Dtna, Ppp3cc, Coro2a, Rnf44, Stk32c, Glt8d1, Pcnx1, Tbl1x, Tspan33, Galnt5, Rptor, Sun2, Plk4,
Coro1c, Sh3rf1, Klhdc10, Gimap4, Stag2, Crtc1, Arih2, Golga1, Dis3, Pirb, Igbp1, Cntrl, Drc9, Mink1, Psmb8, Slc30a9, Ubap2, Washc2c, Ssx2ip, Nicol1, Fmn2, Ptk6, Sptbn5, Brcc3, Hal,
Trrap, Tob2, Gtf2f1, Abhd17b, Macrod1, Pstk, Bcl2l12, Dpysl3, Ift88, Ubxn4, Cpne1, Glmn, Usp5, Pak1, Cadm2, C5h1orf174, Klhl42, Srrt, Pxylp1, Itih4, Foxp3, Tbx18, Rab31, Bmpr1b, Pop4,
Zfp786, Cdc25b, St7l, Sdk1, Mvb12a, Nicn1, Bmpr2, Yars2, Sp3, Ppef1, Fance, Map4k2, Tm2d1, Fbxw2, Rap1gds1, Usp10, Adap2, Morn3, Lipa, Ica1, Mkx, Ctsb, Ptprr, Kat14, Cd74,
Dus3l, Ccdc159, Prps2, Cdk10, Ddx1, Prpsap1, Npm1, Nsd2, Tpp1, Sbf2, Inpp5b, Slc20a2, Wdr53, Gcgr, Plxna2, Rasgrp3, Polr1a, Fndc1, Ints11, P4ha1, Prkch, Garnl3, Adnp2, Wdfy4, Smg9,
Ppme1, Pde4dip, Eif4b, Tfap2c, Adcyap1, Dhtkd1, Nlrp9, Aopep, Aimp1, Pik3c2b, Dcaf4, Sytl5, Zfp746, Obi1, Anp32e, Pkd1l2, Arhgap30, Grhl3, Sp140, Mbtps2, Pla2g3, Gal3st3, Armc6, Pphln1, Trem2,
Nek3, Enosf1, Fbn1, Gabbr1, Cyria, Shcbp1, Fam221a, Acad9, Nbr1, Zfp653, Phf14, Asmt, Gfod2, St14, Gabrg3, Senp5, Tcf25, Ift122, Aldh9a1, Wdr72, Thrb, Lcn8, Scg3, Grtp1, Smg1,
Pus7, Igfn1, Rabep1, Kel, Utrn, Cwf19l2, Safb2, Slk, Rbms3, Dnajb5, Rel, Ptgds, Lrp3, Fbxw8, Dhcr24, Rnf39, Nop10, Mgat5b, Tbl3, Sgpl1, Islr2, Sash1, Ppip5k2, Eif5b, Lrp8,
U2surp, Grk4, Supt7l, Idh2, Ddx42, Marf1, Irag1, Nup214, Eef1a1, M6pr, Plekha5, Elmod1, Tmem33, Mims1, Cux1, Vangl2, Pus1, Vezf1, Fhod1, Ube2w, Ccdc50, Adamts18, Slain1, Tmem106b, Trpc1,
Zng1a, Prss12, Zfp423, Spindoc, Phf2, Cfap53, Ttc13, Fbxo42, Rnf215, Muc4, Diaph2, Rab42, Tmlhe, Cnot2, Slc37a2, Map7d1, Fbxo7, C12h12orf76, Chrna2, Rabggtb, Il4r, Fxr2, Sorcs2, Sec31b, Sumf2,
Plcb1, Tgfbi, Neto2, Pafah2, Nfx1, Hdac1, Zfp236, Lrrfip2, Cfhr4, Qtrt1, Npnt, Vps33a, Brd3, Rap1b, Igfbp4, Dpp4, Mpp1, Fes, Thbs1, Det1, Vamp4, Dnah9, Sec24b, Ghitm, Ppp6r2,
Kifc3, Kcnq3, Adarb2, Larp4b, Trim35, Snx1, Scrn2, Ifi44, Meak7, Dnmbp, Parp14, Pofut2, Ccdc167, Lrrc45, Plg, Spast, Tsc1, Tpp2, Agbl5, Crem, Ccl11, Dtnbp1, Ids, Cad, Tet1,
Htt, S100pbp, RT1-Hb-ps1, Gga2, Ebf3, Phb1, Acp6, Ccdc18, Cog1, Ints1, Kat2b, Iqgap2, Hps3, Hspbap1, Ptar1, Ccdc137, Fam178b, Map2, Kcne3, Tfdp1, Lyzl6, Capn2, Il12rb1, Cracr2a, Gpld1,
Bicral, Trpm4, Fh, Cenpv, Cip2a, Slc25a42, Bex5l1, Gucy1b1, Pam, Asic3, Mtf2, Spcs1, Elmo2, Gpd2, Trim5, Ddx4, Vav2, Ptdss1, Adcy3, Tnpo2, Arnt2, Supt3h, Adcyap1r1, Dnm2, Xaf1,
Ptprz1, Sgo2, Brme1, Myrf, Leo1, Cpap, Yeats2, Nfatc1, Pcmt1, Sltm, Pbk, Fli1, Pkn2, Brms1l, Plac9, Adamts6, Slc35a1, Mindy3, Aldh1a1, Mug6, Ap3d1, Chrna3, Rwdd2b, Otud4, Rpa2,
C4h2orf42, Parp4, B4galt2, Snx29, Gstm5l, Atg16l1, Serpinb1a, Trim16, Dhx36, Mreg, Lmnb2, Sipa1l1, Mast1, Neil3, Tuft1, Ndufs7, Zfp385d, Cry1, Krt2, Fam149a

Identifier: DOID:1115
Synonyms: connective and soft tissue neoplasm; sarcomas; tumor of soft tissue and skeleton
Parent terms: is a cell type cancer; is a Connective and Soft Tissue Neoplasms
Child terms with annotated genes: angiosarcoma (22); bone sarcoma (88); malignant fibrous histiocytoma (4); leiomyosarcoma (18); central nervous system sarcoma (5); breast sarcoma (3); germ cell and embryonal cancer (71); small cell sarcoma (6); fibrosarcoma (16); Ewing sarcoma (15); liposarcoma (9); muscle cancer (72); clear cell sarcoma (1); spindle cell sarcoma (2); carcinosarcoma (3054); alveolar soft part sarcoma (2); uterine corpus sarcoma (1); endometrial stromal tumor (1); synovial sarcoma (10); epithelioid sarcoma (1); dendritic cell sarcoma (1); Kaposi's sarcoma (7); myeloid sarcoma (3); Phyllodes Tumor (18); Experimental Sarcoma (9); undifferentiated sarcoma (5)
